Organism: Mus musculus
Source: miEAA, GO Annotations indirect mature

microRNAs (1):
mmu-miR-24-3p

microRNA set: regulation of myoblast fusion (GO:1901739)
